Organism: Homo sapiens
Source: miEAA, NPInter precursor

microRNAs (3):
- hsa-mir-122
- hsa-mir-196a-2
- hsa-mir-98

microRNA set: GYG1
